Gene set: pas complex
Species: Homo sapiens
Database: Harmonizome dataset COMPARTMENTS Curated Protein Localization Evidence Scores
Description: A class III phosphatidylinositol 3-kinase complex that contains a phosphatidylinositol-3-phosphate 5-kinase subunit (Fab1p in yeast; PIKfyve in mammals), a kinase activator, and a phosphatase, and may also contain additional proteins; it is involved in regulating the synthesis and turnover of phosphatidylinositol 3,5-bisphosphate. In mammals the complex is composed of PIKFYVE, FIG4 and VAC14. In yeast it is composed of Atg18p, Fig4p, Fab1p, Vac14p and Vac7p. (Gene Ontology, GO_0070772)
Set type: cellular component
Association: protein-cellular component associations by integrating evidence from manual literature curation
Measurement: association by literature curation

Genes (1):
VAC14
